# increased protein phosphorylation during cellular response to oxidative stress

Organism: Schizosaccharomyces pombe
Source: PomBase single-locus phenotype annotations

A cellular process phenotype observed in the vegetative growth phase of the life cycle in which the phosphorylation of one or more specific proteins, or of specific protein sites, occurs to a greater extent than normal during a cellular response to oxidative stress.

Genes whose perturbation gives this phenotype (4):
- coq7 (ubiquinone biosynthesis protein Coq7): coq7delta (deletion, Western blot assay) PMID:18808426
- tpx1 (thioredoxin peroxidase Tpx1): tpx1+ (wild_type, Overexpression, Western blot assay) PMID:37572670; tpx1delta (deletion, Western blot assay) PMID:37572670
- cyc1 (cytochrome c): cyc1delta (deletion, Western blot assay) PMID:18808426
- coq3 (hexaprenyldihydroxybenzoate methyltransferase Coq3): coq3delta (deletion, Western blot assay) PMID:18808426

Identifier: FYPO:0003692
Synonyms: increased protein phosphorylation during cellular response to oxidative stress during vegetative growth; increased protein phosphorylation during oxidative stress response
Parent terms: is a increased protein phosphorylation during vegetative growth
